Neutrophil Kidney Human
Homo sapiens, Enrichr library CellMarker 2024

Set type: marker genes of a cell type
Resource: http://bio-bigdata.hrbmu.edu.cn/CellMarker/

Genes (77):
ADGRG3, ADM, ALPL, ANP32A, ANXA3, AQP9, ARG1, BASP1, BCL2A1, BTNL8, CDA, CEBPB, CLC, CLEC4D, CLEC4E, CMTM2, CRNN, CSF3R, CXCL1, CXCL8, CXCR1, CXCR2, DGAT2, FCAR, FCGR3B,
FOS, FPR1, FPR2, FTL, G0S2, GCA, HCAR2, HCAR3, IFITM2, IGSF6, IL1R2, IL1RN, KCNJ15, KRT23, LRG1, LST1, MCEMP1, MMP9, MNDA, MSRB1, MXD1, NAMPT, NCF1, ORM1, OSM,
PADI4, PELI1, PGLYRP1, PHOSPHO1, PI3, PROK2, PTGS2, QPCT, RGS2, ROPN1L, S100A11, S100A12, S100A8, S100A9, S100P, SAT1, SDCBP, SELL, SLC25A37, SOD2, TGM3, TNFAIP6, TNFRSF10C, TREM1, TYROBP,
USP10, VNN2
